Curated Gene Ontology annotations of one organism
Evidence codes: EXP inferred from experiment; IDA direct assay; IGI genetic interaction; ISS sequence or structural similarity

ATP binding (molecular function, GO:0005524)
- cshA (DEAD-box ATP-dependent RNA helicase CshA): enables, ISS

FAD binding (molecular function, GO:0071949)
- thiO (Glycine oxidase): enables, IDA PMID:17894345

GTP binding (molecular function, GO:0005525)
- icmF (Fused isobutyryl-CoA mutase): enables, IDA PMID:19864421

GTPase activity (molecular function, GO:0003924)
- icmF: enables, IDA PMID:19864421; enables, EXP PMID:22167181

O-succinylbenzoate synthase activity (molecular function, GO:0043748)
- menC (o-succinylbenzoate synthase): enables, EXP PMID:16584181

RNA binding (molecular function, GO:0003723)
- cshA: enables, ISS

RNA helicase activity (molecular function, GO:0003724)
- cshA: enables, ISS

carbonate dehydratase activity (molecular function, GO:0004089)
- GK2848 (Carbonic anhydrase): enables, EXP PMID:33610046; enables, EXP PMID:23385759

cobalamin binding (molecular function, GO:0031419)
- icmF: enables, IDA PMID:19864421

glycerol kinase activity (molecular function, GO:0004370)
- glpK (Glycerol kinase): enables, ISS

glycine oxidase activity (molecular function, GO:0043799)
- thiO: enables, IDA PMID:17894345

glycine-tRNA ligase activity (molecular function, GO:0004820)
- glyQS (Glycine--tRNA ligase): enables, ISS

heptaprenylglyceryl phosphate synthase activity (molecular function, GO:0120536)
- pcrB (Heptaprenylglyceryl phosphate synthase): enables, EXP PMID:24684232; enables, IGI with UniProtKB:O34790 PMID:21761520

isobutyryl-CoA mutase activity (molecular function, GO:0047727)
- icmF: enables, IDA PMID:19864421; enables, EXP PMID:22167181

pivalyl-CoA mutase activity (molecular function, GO:0034784)
- icmF: enables, IDA PMID:22167181

prenyltransferase activity (molecular function, GO:0004659)
- pcrB: enables, IDA PMID:21761520

protein dimerization activity (molecular function, GO:0046983)
- glyQS: enables, ISS

protein homodimerization activity (molecular function, GO:0042803)
- icmF: enables, IDA PMID:19864421

acyl-CoA metabolic process (biological process, GO:0006637)
- icmF: involved in, IDA PMID:19864421

amino acid metabolic process (biological process, GO:0006520)
- thiO: involved in, IDA PMID:17894345

cell redox homeostasis (biological process, GO:0045454)
- GK2368 (Bacilliredoxin GK2368): involved in, ISS
- GK1781 (Bacilliredoxin GK1781): involved in, ISS

glycerol metabolic process (biological process, GO:0006071)
- glpK: involved in, ISS

glycerophospholipid biosynthetic process (biological process, GO:0046474)
- pcrB: involved in, IGI with UniProtKB:O34790 PMID:21761520

protein homotetramerization (biological process, GO:0051289)
- thiO: involved in, IDA PMID:17894345

bacterial nucleoid (cellular component, GO:0043590)
- cshA: located in, ISS

Organism: Geobacillus kaustophilus HTA426
